Set: MP_DECREASED_URINE_UREA_NITROGEN_LEVEL
Species: Mus musculus
Database: MSigDB 2026.2.Mm, Mammalian Phenotype Ontology
Description: abnormally low amounts of nitrogen in the form of urea in the urine
Exact source: MP:0011467

Members (8):
Adcy6, Akr1b1, Cltrn, Jak1, Sctr, Slc14a1, Slc25a23, Slc38a3
